Organism: Mus musculus (genes given as human orthologs)
Source: Harmonizome dataset MPO Gene-Phenotype Associations
Set type: phenotype
Association: gene-phenotype associations from phenotyping studies of knockout mice
Measurement: association by various assays depending on phenotype

Genes (21):
ATF5 FEZF1 BBS4 H2BC11 NXNL2 NPY2R B3GNT2 ASCL1 NPY1R BBS1 NPC1 CHL1 EBF2 OR8A1 ZEB1 CCKAR CNGA2 GDF11 GSX2 FST LGALS1

Set: abnormal olfactory sensory neuron morphology
any structural anomaly of the neurons in the olfactory epithelium that are activated by specific odorants (Mammalian Phenotype Ontology, MP_0006092)
Link: http://www.informatics.jax.org/searches/Phat.cgi?id=MP:0006092
